Organism: Homo sapiens
Source: Probes & Drugs

Targets (4):
- NPC1 (NPC intracellular cholesterol transporter 1): biochemical pActivity 6.05
- RAB9A (RAB9A, member RAS oncogene family): biochemical pActivity 6.25
- RORC (RAR related orphan receptor C): biochemical pActivity 4.7
- TP53 (tumor protein p53): biochemical pActivity 4.85

Compound: PD226611
